# negative regulation of neurogenesis

Organism: Gallus gallus
Source: Gene Ontology annotations
Aspect: biological process
Evidence codes: IEA electronic annotation

Any process that stops, prevents, or reduces the frequency, rate or extent of neurogenesis, the generation of cells within the nervous system.

Genes annotated directly: involved in, IEA (9):
- PRTG (protogenin)
- LHX2 (LIM homeobox 2)
- APPL2 (adaptor protein, phosphotyrosine interacting with PH domain and leucine zipper 2)
- SORL1 (sortilin related receptor 1)
- NOTCH1 (notch 1)
- B2M (beta-2-microglobulin)
- CTNNB1 (catenin beta 1)
- HOOK3 (hook microtubule tethering protein 3)
- PCM1 (pericentriolar material 1)

Further genes annotated to more specific terms (22):
HES1, DAAM2, THY1, LRP4, ULK2, NOG, GDPD2, CNTFR, NR1D1, WNT2B, MAP2, SOX11, DIP2B, ATOH1, EPHA7, PTPRS, ULK1, RAPGEF2, SYT4, SEMA3G, GORASP1, CNTF

Identifier: GO:0050768
Synonyms: down regulation of neurogenesis; down-regulation of neurogenesis; downregulation of neurogenesis
Parent terms: is a negative regulation of cell development; is a regulation of neurogenesis; is a negative regulation of nervous system development
Regulates: negatively regulates neurogenesis
Child terms with annotated genes: negative regulation of gliogenesis (11); negative regulation of short-term neuronal synaptic plasticity (1); negative regulation of axonogenesis (9); negative regulation of dendrite morphogenesis (2)
